Organism: Caenorhabditis elegans
Source: Alliance of Genome Resources disease annotations
Evidence codes: IEA electronic annotation

Associated genes (3):
- crt-1 (Calreticulin): implicated via orthology, IEA based on CALR (Hsa)
- F02D8.4 (Peptidase M14 domain-containing protein): marker via orthology, IEA based on CPB2 (Hsa)
- T06A4.1 (Peptidase M14 domain-containing protein;Zinc carboxypeptidase A 1): marker via orthology, IEA based on CPB2 (Hsa)

Further genes annotated to more specific terms (6):
scav-1, scav-3, scav-6, scav-2, scav-5, scav-4

Disease: thrombocytosis
A blood platelet disease that is characterized by the presence of high platelet counts in the blood.
Identifier: DOID:2228
Synonyms: thrombocythaemia; thrombocythemia; thrombocythemias; thrombocytoses
Parent terms: is a myeloid neoplasm; is a blood platelet disease
Child terms with annotated genes: essential thrombocythemia (7)
